chromosome localization
Dictyostelium discoideum, Gene Ontology annotations

Any process in which a chromosome is transported to, or maintained in, a specific location.

Identifier: GO:0050000
Synonyms: chromosome localisation; establishment and maintenance of chromosome localization; establishment and maintenance of chromosome position
Parent terms: is a organelle localization
Child terms with annotated genes: telomere localization (4); chromosome movement towards spindle pole (1); metaphase chromosome alignment (8); chromosome attachment to the nuclear envelope (2); centromere clustering (1)
Aspect: biological process
Evidence codes: IBA biological aspect of ancestor

Genes annotated directly (1):
- nudE (Lis-interacting protein): involved in, IBA

Further genes annotated to more specific terms (15):
kif10, H3a, H3c, nup98, cdk1, DDB_G0272294, DDB_G0274915, mad1, H3v2, H3v1, DDB_G0275541, H3b, DDB_G0278587, ndc80, DDB_G0269502
